Set: platelet alpha granule
Species: Homo sapiens
Database: Harmonizome dataset GO Cellular Component Annotations 2015
Description: A secretory organelle found in blood platelets, which is unique in that it exhibits further compartmentalization and acquires its protein content via two distinct mechanisms: (1) biosynthesis predominantly at the megakaryocyte (MK) level (with some vestigial platelet synthesis) (e.g. platelet factor 4) and (2) endocytosis and pinocytosis at both the MK and circulating platelet levels (e.g. fibrinogen (Fg) and IgG). (Gene Ontology, GO_0031091)
Link: http://amigo.geneontology.org/amigo/term/GO:0031091
Set type: cellular component

Genes (14):
VAMP7, FGG, VPS33B, STXBP3, THBS1, SERPINA5, SERPINE2, TREML1, THBS2, STXBP1, FGA, VWF, FGB, SPARC
